# positive regulation of branching involved in lung morphogenesis

Organism: Gallus gallus
Source: Gene Ontology annotations
Aspect: biological process
Evidence codes: IEA electronic annotation

Any process that increases the rate, frequency, or extent of the process in which a highly ordered sequence of patterning events generates the branched structures of the lung, consisting of reiterated combinations of bud outgrowth, elongation, and dichotomous subdivision of terminal units.

Genes annotated directly (1):
- BMP4 (bone morphogenetic protein 4): involved in, IEA

Identifier: GO:0061047
Parent terms: is a positive regulation of multicellular organismal process; is a regulation of branching involved in lung morphogenesis; is a positive regulation of morphogenesis of an epithelium
Regulates: positively regulates epithelial tube branching involved in lung morphogenesis
